GO term: exogenous lipid antigen binding
Species: Mus musculus
Database: Gene Ontology annotations
Description: Binding to an exogenous lipid antigen (examples include microbial lipids and glycolipids).
Identifier: GO:0030884
Parent terms: is a lipid antigen binding
Aspect: molecular function
Evidence codes: IBA biological aspect of ancestor; ISO sequence orthology

Genes annotated directly (1):
- Cd1d1 (CD1d1 antigen): enables, IBA; ISO
